Gene set: GOBP_POSITIVE_REGULATION_OF_B_CELL_PROLIFERATION
Species: Homo sapiens
Database: MSigDB 2026.2.Hs, GO biological process
Description: positive regulation of B cell proliferation
Exact source: GO:0030890

Members (35):
- CD320 (CD320 molecule)
- TNFRSF13C (TNF receptor superfamily member 13C)
- TFRC (transferrin receptor)
- IL13 (interleukin 13)
- TNFSF13 (TNF superfamily member 13)
- NCKAP1L (NCK associated protein 1 like)
- IL7 (interleukin 7)
- TCF3 (transcription factor 3)
- IL21 (interleukin 21)
- CD81 (CD81 molecule)
- BTK (Bruton tyrosine kinase)
- TLR9 (toll like receptor 9)
- SASH3 (SAM and SH3 domain containing 3)
- EPHB2 (EPH receptor B2)
- TNFSF13B (TNF superfamily member 13b)
- TIRAP (TIR domain containing adaptor protein)
- IL4 (interleukin 4)
- BMI1 (BMI1 proto-oncogene, polycomb ring finger)
- MIF (macrophage migration inhibitory factor)
- IL5 (interleukin 5)
- CD74 (CD74 molecule)
- NFATC2 (nuclear factor of activated T cells 2)
- CLCF1 (cardiotrophin like cytokine factor 1)
- PRLR (prolactin receptor)
- CD38 (CD38 molecule)
- BCL2 (BCL2 apoptosis regulator)
- CHRNB2 (cholinergic receptor nicotinic beta 2 subunit)
- PTPRC (protein tyrosine phosphatase receptor type C)
- IRS2 (insulin receptor substrate 2)
- GPR183 (G protein-coupled receptor 183)
- TNFRSF4 (TNF receptor superfamily member 4)
- VAV3 (vav guanine nucleotide exchange factor 3)
- MEF2C (myocyte enhancer factor 2C)
- IL2 (interleukin 2)
- FCRL3 (Fc receptor like 3)
